# LINC02530

Organism: Homo sapiens
Source: Enrichr library lncHUB lncRNA Co-Expression
Set type: genes whose expression correlates most with the named gene across public RNA-seq samples
Resource: https://amp.pharm.mssm.edu/lnchub/

Genes (100):
AJUBA AK7 AKAP14 ANKRD33B ANKRD66 APOBEC4 ARHGEF28 ARMC3 ATP6V1B1 ATP6V1G3 BSND C10orf67 C11orf97 C22orf15 CAPSL CARD10 CARHSP1 CDH16 CFAP107 CFAP126 CFAP144 CFAP161 CFAP206 CFAP251 CFAP57
CFAP77 CFAP90 CIMIP1 CLCNKA CLNK CLYBL COL17A1 CRIM1 CYREN DEFB113 DMGDH DMRT2 DRC2 DUX4 EDN1 EHHADH EMX2 ERLN ETDA F8 FAM221B FAM81B FOLR3 FXYD2 FXYD6-FXYD2
FYB2 GCGR GOLGA6B GOLGA6C GOLGA8F HEPHL1 HOXD8 HYAL1 IMPA2 KRT14 KRTAP5-8 MBD3L1 MIP ODAD3 OGDHL OR10C1 OR10K1 OR4K2 OR5W2 OR9Q1 PAQR5 PIERCE1 PPARGC1A PROP1 PROSER2
PTPN3 RHOD ROPN1L SDHA SIRT5 SLC35G3 SLC35G4 SLC43A2 SLC4A9 SPATA31D3 SPATA31D4 SPMIP6 SSTR4 STX18 TAAR5 TEKT4 TMEM213 TMEM225 TMEM37 TMEM72 TNIP1 TUBA4B USP17L5 WDR38 WDR54
